Organism: Xenopus laevis
Source: Gene Ontology annotations
Aspect: molecular function
Evidence codes: IEA electronic annotation; IPI physical interaction

Genes annotated directly (2):
- cradd.2.S (CASP2 and RIPK1 domain containing adaptor with death, gene 2 S homeolog): enables, IEA
- wnt8a.L (Wnt family member 8A L homeolog): enables, IPI with UniProtKB:A6NFA1 PMID:22726442

GO term: protease binding
Binding to a protease or a peptidase.
Identifier: GO:0002020
Parent terms: is a enzyme binding
